# dilated cardiomyopathy 1Y

Organism: Danio rerio
Source: Alliance of Genome Resources disease annotations
Evidence codes: IEA electronic annotation

A dilated cardiomyopathy that has material basis in mutation in the TPM1 gene on chromosome 15q22.1.

Associated genes (2):
- tpm1 (tropomyosin 1 (alpha)): implicated via orthology, IEA based on TPM1 (Hsa), Tpm1 (Mmu)
- tpma (alpha-tropomyosin): implicated via orthology, IEA based on TPM1 (Hsa), Tpm1 (Mmu)

Identifier: DOID:0110457
Synonyms: CMD1Y
Parent terms: is a autosomal dominant disease; is a dilated cardiomyopathy
